Transcription factor: TFAP2A (transcription factor AP-2 alpha)
Species: Homo sapiens
Database: TransmiR v3, ChIP-seq

Level 1: binding at a predicted promoter (583):
hsa-mir-4681, hsa-mir-3145, hsa-mir-4780, hsa-mir-4672, hsa-mir-4710, hsa-mir-3135b, hsa-mir-6764, hsa-mir-4655, hsa-mir-4726, hsa-mir-6724-4, hsa-mir-4285, hsa-mir-6775, hsa-mir-1302-10, hsa-mir-3157, hsa-mir-4638, hsa-mir-10525, hsa-mir-4515, hsa-mir-3648-2, hsa-mir-572, hsa-mir-3186, hsa-mir-486-1, hsa-mir-5092, hsa-mir-7155, hsa-mir-326, hsa-mir-708,
hsa-mir-636, hsa-mir-4327, hsa-mir-1913, hsa-mir-3666, hsa-mir-12129, hsa-mir-4796, hsa-mir-4632, hsa-let-7c, hsa-mir-5191, hsa-mir-6760, hsa-mir-1182, hsa-mir-3188, hsa-mir-759, hsa-mir-6891, hsa-mir-3200, hsa-mir-4759, hsa-mir-8063, hsa-mir-1228, hsa-mir-27b, hsa-mir-4789, hsa-mir-3618, hsa-mir-7856, hsa-mir-3714, hsa-mir-1271, hsa-mir-9899,
hsa-mir-330, hsa-mir-6864, hsa-mir-4751, hsa-mir-1302-3, hsa-mir-1234, hsa-mir-6129, hsa-mir-4435-1, hsa-mir-662, hsa-mir-6799, hsa-mir-3126, hsa-mir-3908, hsa-mir-489, hsa-mir-5700, hsa-mir-1305, hsa-mir-190a, hsa-mir-502, hsa-mir-6791, hsa-mir-5194, hsa-mir-3119-2, hsa-mir-12118, hsa-mir-3074, hsa-mir-4270, hsa-mir-219a-1, hsa-mir-8066, hsa-mir-4309,
hsa-mir-766, hsa-mir-5693, hsa-mir-5011, hsa-mir-101-2, hsa-mir-6726, hsa-mir-18b, hsa-mir-1255a, hsa-mir-10401, hsa-mir-4427, hsa-mir-3180-1, hsa-mir-5684, hsa-mir-12124, hsa-mir-5698, hsa-mir-5093, hsa-mir-7975, hsa-mir-6724-2, hsa-mir-500b, hsa-mir-130a, hsa-mir-4674, hsa-mir-6086, hsa-mir-1257, hsa-mir-1470, hsa-mir-141, hsa-mir-1538, hsa-mir-5699,
hsa-mir-548h-2, hsa-mir-4503, hsa-mir-199b, hsa-mir-4420, hsa-mir-3190, hsa-mir-6818, hsa-mir-3610, hsa-mir-92a-2, hsa-mir-603, hsa-mir-203b, hsa-mir-760, hsa-mir-15b, hsa-mir-629, hsa-mir-4695, hsa-mir-6771, hsa-mir-6719, hsa-mir-3664, hsa-mir-3665, hsa-mir-10397, hsa-mir-10522, hsa-mir-1290, hsa-mir-107, hsa-mir-6083, hsa-mir-510, hsa-mir-11401,
hsa-mir-6883, hsa-mir-6800, hsa-mir-1302-9, hsa-mir-3194, hsa-mir-24-1, hsa-mir-3198-2, hsa-mir-7978, hsa-mir-568, hsa-mir-125b-2, hsa-mir-5692c-2, hsa-mir-200c, hsa-mir-5197, hsa-mir-3180-4, hsa-mir-6808, hsa-mir-4526, hsa-mir-4761, hsa-mir-8059, hsa-mir-10396b, hsa-mir-10392, hsa-mir-532, hsa-mir-604, hsa-mir-3180-5, hsa-mir-4793, hsa-mir-1273h, hsa-mir-3182,
hsa-mir-10396a, hsa-mir-1843, hsa-mir-8089, hsa-mir-1301, hsa-mir-7153, hsa-mir-10523, hsa-mir-126, hsa-mir-2682, hsa-mir-938, hsa-mir-9986, hsa-mir-410, hsa-mir-10398, hsa-mir-4679-2, hsa-mir-4425, hsa-mir-3678, hsa-mir-10a, hsa-mir-4530, hsa-mir-4311, hsa-mir-20b, hsa-mir-4435-2, hsa-mir-4669, hsa-mir-1206, hsa-mir-6847, hsa-mir-559, hsa-mir-181a-2,
hsa-mir-1910, hsa-mir-4680, hsa-mir-181b-2, hsa-mir-12116, hsa-mir-3183, hsa-mir-4658, hsa-mir-6877, hsa-mir-1183, hsa-mir-296, hsa-mir-4678, hsa-mir-5708, hsa-mir-1286, hsa-mir-618, hsa-mir-6795, hsa-mir-4258, hsa-mir-4656, hsa-mir-325, hsa-mir-3199-1, hsa-mir-6858, hsa-mir-541, hsa-mir-3187, hsa-mir-6090, hsa-mir-656, hsa-mir-6863, hsa-mir-3667,
hsa-mir-3934, hsa-mir-4660, hsa-mir-4734, hsa-mir-181c, hsa-mir-1244-1, hsa-mir-1303, hsa-mir-1184-3, hsa-mir-12121, hsa-mir-6743, hsa-mir-4664, hsa-mir-548ad, hsa-let-7a-2, hsa-mir-6073, hsa-mir-12114, hsa-mir-4737, hsa-mir-4323, hsa-mir-1258, hsa-mir-670, hsa-mir-12127, hsa-mir-587, hsa-mir-8083, hsa-mir-30c-1, hsa-mir-492, hsa-mir-12136, hsa-mir-146b,
hsa-mir-3649, hsa-mir-1289-2, hsa-mir-188, hsa-mir-4497, hsa-mir-5190, hsa-mir-5681a, hsa-mir-4472-2, hsa-mir-3646, hsa-mir-4487, hsa-mir-5584, hsa-mir-8069-1, hsa-mir-8065, hsa-mir-1302-2, hsa-mir-6782, hsa-mir-3927, hsa-mir-4520-2, hsa-mir-12119, hsa-mir-3663, hsa-mir-1244-3, hsa-mir-5680, hsa-mir-185, hsa-mir-1284, hsa-mir-4785, hsa-mir-3143, hsa-mir-1260b,
hsa-mir-12131, hsa-mir-12113, hsa-mir-129-2, hsa-mir-181a-1, hsa-mir-195, hsa-let-7b, hsa-mir-362, hsa-mir-11181, hsa-mir-548i-4, hsa-mir-4540, hsa-mir-155, hsa-mir-4763, hsa-mir-1205, hsa-mir-7846, hsa-mir-5787, hsa-mir-4746, hsa-let-7a-3, hsa-mir-8058, hsa-mir-1225, hsa-mir-3134, hsa-mir-6772, hsa-mir-548f-3, hsa-mir-4302, hsa-mir-1184-1, hsa-mir-363,
hsa-mir-658, hsa-mir-3942, hsa-mir-1244-4, hsa-mir-6081, hsa-mir-4536-1, hsa-mir-4716, hsa-mir-4757, hsa-mir-5186, hsa-mir-639, hsa-mir-7973-1, hsa-mir-6761, hsa-mir-644a, hsa-mir-663a, hsa-mir-605, hsa-mir-4505, hsa-mir-6529, hsa-mir-219a-2, hsa-mir-6131, hsa-mir-9-2, hsa-mir-5704, hsa-mir-3919, hsa-mir-9903, hsa-mir-16-2, hsa-mir-4732, hsa-mir-26a-1,
hsa-mir-369, hsa-mir-3975, hsa-mir-429, hsa-mir-4739, hsa-mir-6755, hsa-mir-4256, hsa-mir-3180-2, hsa-mir-328, hsa-mir-4714, hsa-mir-26b, hsa-mir-4476, hsa-let-7f-2, hsa-mir-642a, hsa-mir-3972, hsa-mir-4310, hsa-mir-4442, hsa-mir-4478, hsa-mir-30e, hsa-mir-4292, hsa-mir-569, hsa-mir-563, hsa-mir-5692b, hsa-mir-4755, hsa-mir-6788, hsa-mir-8062,
hsa-mir-4665, hsa-mir-486-2, hsa-mir-649, hsa-mir-335, hsa-mir-6756, hsa-mir-6072, hsa-mir-4321, hsa-mir-9902-1, hsa-mir-4758, hsa-mir-12117, hsa-mir-106a, hsa-mir-1915, hsa-mir-7847, hsa-mir-12122, hsa-mir-144, hsa-mir-6811, hsa-mir-7845, hsa-mir-4686, hsa-mir-4496, hsa-mir-6787, hsa-mir-128-1, hsa-mir-3117, hsa-mir-4468, hsa-mir-4688, hsa-mir-3973,
hsa-mir-6895, hsa-mir-3185, hsa-mir-606, hsa-mir-11399, hsa-mir-4736, hsa-mir-3907, hsa-mir-3928, hsa-mir-10393, hsa-mir-564, hsa-mir-4666a, hsa-mir-152, hsa-mir-550b-1, hsa-mir-320c-1, hsa-mir-3161, hsa-mir-3159, hsa-mir-5188, hsa-mir-500a, hsa-mir-6794, hsa-mir-548z, hsa-mir-4260, hsa-mir-4696, hsa-mir-5002, hsa-mir-100, hsa-mir-4661, hsa-mir-1972-2,
hsa-mir-6846, hsa-mir-4711, hsa-mir-634, hsa-mir-181d, hsa-mir-140, hsa-mir-4451, hsa-mir-6807, hsa-mir-4488, hsa-mir-12133, hsa-mir-3130-2, hsa-mir-4514, hsa-mir-5195, hsa-mir-3652, hsa-mir-4649, hsa-mir-4731, hsa-mir-3943, hsa-mir-4439, hsa-mir-4282, hsa-mir-642b, hsa-mir-122, hsa-mir-6833, hsa-mir-98, hsa-mir-12115, hsa-mir-7706, hsa-mir-5579,
hsa-mir-181b-1, hsa-mir-497, hsa-mir-101-1, hsa-mir-151b, hsa-mir-4801, hsa-mir-3976, hsa-mir-3661, hsa-mir-34a, hsa-mir-661, hsa-mir-342, hsa-mir-5703, hsa-mir-3180-3, hsa-mir-5089, hsa-mir-8485, hsa-mir-596, hsa-mir-6510, hsa-mir-1972-1, hsa-mir-4522, hsa-mir-3189, hsa-mir-3648-1, hsa-mir-409, hsa-mir-4740, hsa-mir-1294, hsa-mir-7848, hsa-mir-4768,
hsa-mir-3151, hsa-mir-7112, hsa-mir-4671, hsa-mir-4766, hsa-mir-4322, hsa-mir-6089-1, hsa-mir-6850, hsa-mir-27a, hsa-mir-6078, hsa-mir-2909, hsa-mir-3609, hsa-mir-4690, hsa-mir-3167, hsa-mir-4694, hsa-mir-1250, hsa-mir-137, hsa-mir-4802, hsa-mir-196b, hsa-mir-1233-1, hsa-mir-186, hsa-mir-1233-2, hsa-mir-9-3, hsa-mir-4517, hsa-mir-651, hsa-mir-4294,
hsa-mir-8079, hsa-mir-3935, hsa-mir-4536-2, hsa-mir-99a, hsa-mir-19b-2, hsa-mir-23a, hsa-mir-124-3, hsa-mir-12135, hsa-mir-423, hsa-mir-3960, hsa-mir-9851, hsa-mir-885, hsa-mir-23b, hsa-mir-5689, hsa-mir-7109, hsa-mir-4492, hsa-mir-6770-2, hsa-mir-8067, hsa-mir-1976, hsa-mir-1306, hsa-mir-12128, hsa-mir-653, hsa-mir-3622b, hsa-mir-4477b, hsa-mir-1207,
hsa-mir-412, hsa-mir-384, hsa-mir-3085, hsa-mir-3178, hsa-mir-548as, hsa-mir-3152, hsa-mir-7151, hsa-mir-4708, hsa-mir-6894, hsa-mir-4289, hsa-mir-3688-2, hsa-mir-197, hsa-mir-3124, hsa-mir-9898, hsa-mir-4298, hsa-mir-298, hsa-mir-1270, hsa-mir-6724-1, hsa-mir-3671, hsa-mir-10526, hsa-mir-6777, hsa-mir-3619, hsa-mir-6813, hsa-mir-3154, hsa-mir-1469,
hsa-mir-6501, hsa-mir-645, hsa-mir-1587, hsa-mir-548aj-1, hsa-mir-10400, hsa-mir-10395, hsa-mir-1229, hsa-mir-1272, hsa-mir-6865, hsa-mir-4265, hsa-mir-4645, hsa-mir-12132, hsa-mir-3929, hsa-mir-6876, hsa-mir-6823, hsa-mir-10394, hsa-mir-4679-1, hsa-mir-617, hsa-mir-6724-3, hsa-mir-6856, hsa-mir-3940, hsa-mir-4432, hsa-mir-4259, hsa-mir-377, hsa-mir-30c-2,
hsa-mir-5681b, hsa-mir-4279, hsa-mir-200b, hsa-mir-640, hsa-mir-6508, hsa-mir-4767, hsa-mir-4460, hsa-mir-3197, hsa-mir-3925, hsa-mir-451a, hsa-mir-4326, hsa-mir-1277, hsa-mir-2861, hsa-mir-6859-2, hsa-mir-1184-2, hsa-mir-7854, hsa-mir-501, hsa-mir-33b, hsa-mir-200a, hsa-mir-6504, hsa-mir-4754, hsa-mir-187, hsa-mir-1265, hsa-mir-3622a, hsa-mir-4486,
hsa-mir-660, hsa-mir-550b-2, hsa-mir-196a-1, hsa-mir-320b-1, hsa-mir-6715a, hsa-mir-4513, hsa-mir-6751, hsa-mir-139, hsa-mir-3674, hsa-mir-6860, hsa-mir-7-3, hsa-mir-6773, hsa-mir-921, hsa-mir-5589, hsa-mir-6720, hsa-mir-9902-2, hsa-mir-1297, hsa-mir-6716, hsa-mir-6511a-2, hsa-mir-3202-2, hsa-mir-4520-1, hsa-mir-3660, hsa-mir-548d-2, hsa-mir-3166, hsa-mir-4794,
hsa-mir-504, hsa-mir-1263, hsa-mir-4423, hsa-mir-2276, hsa-mir-297, hsa-mir-6730, hsa-mir-1285-2, hsa-mir-24-2

Level 2: binding at a promoter supported by high-throughput data (615):
hsa-let-7a-1, hsa-let-7d, hsa-let-7e, hsa-let-7f-1, hsa-let-7i, hsa-mir-103a-1, hsa-mir-106b, hsa-mir-1178, hsa-mir-1180, hsa-mir-1181, hsa-mir-1199, hsa-mir-1200, hsa-mir-1204, hsa-mir-1226, hsa-mir-1227, hsa-mir-1231, hsa-mir-1236, hsa-mir-1237, hsa-mir-1238, hsa-mir-1243, hsa-mir-1248, hsa-mir-1253, hsa-mir-1254-1, hsa-mir-1255b-2, hsa-mir-1256,
hsa-mir-125a, hsa-mir-125b-1, hsa-mir-1262, hsa-mir-1266, hsa-mir-1267, hsa-mir-1268b, hsa-mir-1273d, hsa-mir-1273f, hsa-mir-1273g, hsa-mir-1276, hsa-mir-1278, hsa-mir-1281, hsa-mir-1282, hsa-mir-1285-1, hsa-mir-1287, hsa-mir-1289-1, hsa-mir-1291, hsa-mir-1292, hsa-mir-1293, hsa-mir-1296, hsa-mir-1302-11, hsa-mir-1302-4, hsa-mir-1302-5, hsa-mir-130b, hsa-mir-1322,
hsa-mir-1343, hsa-mir-138-1, hsa-mir-143, hsa-mir-145, hsa-mir-146a, hsa-mir-147b, hsa-mir-148a, hsa-mir-148b, hsa-mir-149, hsa-mir-151a, hsa-mir-1537, hsa-mir-1539, hsa-mir-15a, hsa-mir-16-1, hsa-mir-17, hsa-mir-182, hsa-mir-1825, hsa-mir-183, hsa-mir-18a, hsa-mir-1908, hsa-mir-1909, hsa-mir-191, hsa-mir-1914, hsa-mir-193a, hsa-mir-193b,
hsa-mir-198, hsa-mir-199a-1, hsa-mir-199a-2, hsa-mir-19a, hsa-mir-19b-1, hsa-mir-203a, hsa-mir-20a, hsa-mir-21, hsa-mir-210, hsa-mir-211, hsa-mir-214, hsa-mir-22, hsa-mir-2278, hsa-mir-2355, hsa-mir-2467, hsa-mir-25, hsa-mir-26a-2, hsa-mir-28, hsa-mir-29b-2, hsa-mir-29c, hsa-mir-301a, hsa-mir-301b, hsa-mir-3064, hsa-mir-30b, hsa-mir-30d,
hsa-mir-31, hsa-mir-3115, hsa-mir-3116-1, hsa-mir-3120, hsa-mir-3121, hsa-mir-3125, hsa-mir-3128, hsa-mir-3129, hsa-mir-3132, hsa-mir-3133, hsa-mir-3135a, hsa-mir-3136, hsa-mir-3137, hsa-mir-3138, hsa-mir-3139, hsa-mir-3140, hsa-mir-3142, hsa-mir-3146, hsa-mir-3150a, hsa-mir-3153, hsa-mir-3155a, hsa-mir-3160-1, hsa-mir-3162, hsa-mir-3163, hsa-mir-3164,
hsa-mir-3165, hsa-mir-3170, hsa-mir-3171, hsa-mir-3173, hsa-mir-3176, hsa-mir-3177, hsa-mir-3179-1, hsa-mir-3179-4, hsa-mir-3181, hsa-mir-3184, hsa-mir-3192, hsa-mir-3193, hsa-mir-3196, hsa-mir-3199-2, hsa-mir-32, hsa-mir-3202-1, hsa-mir-320a, hsa-mir-320b-2, hsa-mir-320e, hsa-mir-338, hsa-mir-339, hsa-mir-33a, hsa-mir-340, hsa-mir-345, hsa-mir-3605,
hsa-mir-361, hsa-mir-3611, hsa-mir-3613, hsa-mir-3614, hsa-mir-3615, hsa-mir-3620, hsa-mir-3621, hsa-mir-3650, hsa-mir-3651, hsa-mir-3653, hsa-mir-3654, hsa-mir-3655, hsa-mir-3656, hsa-mir-3657, hsa-mir-3658, hsa-mir-3659, hsa-mir-365a, hsa-mir-365b, hsa-mir-3662, hsa-mir-3677, hsa-mir-3679, hsa-mir-3680-1, hsa-mir-3680-2, hsa-mir-3684, hsa-mir-3691,
hsa-mir-3692, hsa-mir-375, hsa-mir-378a, hsa-mir-378d-2, hsa-mir-378j, hsa-mir-3909, hsa-mir-3914-2, hsa-mir-3915, hsa-mir-3916, hsa-mir-3917, hsa-mir-3921, hsa-mir-3922, hsa-mir-3926-1, hsa-mir-3936, hsa-mir-3938, hsa-mir-3939, hsa-mir-3941, hsa-mir-3944, hsa-mir-3978, hsa-mir-424, hsa-mir-425, hsa-mir-4257, hsa-mir-4263, hsa-mir-4287, hsa-mir-4296,
hsa-mir-4304, hsa-mir-4306, hsa-mir-4308, hsa-mir-4315-1, hsa-mir-4315-2, hsa-mir-4320, hsa-mir-4329, hsa-mir-4424, hsa-mir-4434, hsa-mir-4436b-1, hsa-mir-4438, hsa-mir-4440, hsa-mir-4441, hsa-mir-4444-1, hsa-mir-4450, hsa-mir-4452, hsa-mir-4453, hsa-mir-4457, hsa-mir-4458, hsa-mir-4467, hsa-mir-4469, hsa-mir-4470, hsa-mir-4473, hsa-mir-4474, hsa-mir-4479,
hsa-mir-4480, hsa-mir-4482, hsa-mir-4485, hsa-mir-4489, hsa-mir-4498, hsa-mir-4499, hsa-mir-449a, hsa-mir-449b, hsa-mir-449c, hsa-mir-4500, hsa-mir-4504, hsa-mir-4506, hsa-mir-450a-1, hsa-mir-450a-2, hsa-mir-450b, hsa-mir-4511, hsa-mir-4512, hsa-mir-4519, hsa-mir-4523, hsa-mir-4525, hsa-mir-454, hsa-mir-4633, hsa-mir-4635, hsa-mir-4637, hsa-mir-4639,
hsa-mir-4640, hsa-mir-4642, hsa-mir-4644, hsa-mir-4646, hsa-mir-4647, hsa-mir-4648, hsa-mir-4651, hsa-mir-4653, hsa-mir-4657, hsa-mir-4663, hsa-mir-4667, hsa-mir-4668, hsa-mir-4673, hsa-mir-4676, hsa-mir-4677, hsa-mir-4685, hsa-mir-4687, hsa-mir-4691, hsa-mir-4698, hsa-mir-4699, hsa-mir-4700, hsa-mir-4701, hsa-mir-4706, hsa-mir-4707, hsa-mir-4709,
hsa-mir-4721, hsa-mir-4722, hsa-mir-4723, hsa-mir-4725, hsa-mir-4727, hsa-mir-4728, hsa-mir-4729, hsa-mir-4730, hsa-mir-4733, hsa-mir-4735, hsa-mir-4738, hsa-mir-4741, hsa-mir-4743, hsa-mir-4744, hsa-mir-4745, hsa-mir-4748, hsa-mir-4750, hsa-mir-4753, hsa-mir-4762, hsa-mir-4764, hsa-mir-4765, hsa-mir-4769, hsa-mir-4771-2, hsa-mir-4774, hsa-mir-4775,
hsa-mir-4779, hsa-mir-4781, hsa-mir-4782, hsa-mir-4784, hsa-mir-4786, hsa-mir-4797, hsa-mir-4799, hsa-mir-4800, hsa-mir-4803, hsa-mir-4804, hsa-mir-484, hsa-mir-491, hsa-mir-4999, hsa-mir-499a, hsa-mir-5000, hsa-mir-5001, hsa-mir-5003, hsa-mir-5006, hsa-mir-5008, hsa-mir-5009, hsa-mir-503, hsa-mir-5047, hsa-mir-505, hsa-mir-5088, hsa-mir-5090,
hsa-mir-5091, hsa-mir-5094, hsa-mir-5095, hsa-mir-5096, hsa-mir-5189, hsa-mir-5192, hsa-mir-542, hsa-mir-544b, hsa-mir-548a-3, hsa-mir-548aa-2, hsa-mir-548ac, hsa-mir-548ah, hsa-mir-548al, hsa-mir-548am, hsa-mir-548an, hsa-mir-548aq, hsa-mir-548ar, hsa-mir-548aw, hsa-mir-548ax, hsa-mir-548b, hsa-mir-548bb, hsa-mir-548c, hsa-mir-548d-1, hsa-mir-548e, hsa-mir-548f-5,
hsa-mir-548h-3, hsa-mir-548j, hsa-mir-548k, hsa-mir-548l, hsa-mir-548n, hsa-mir-548o-2, hsa-mir-548s, hsa-mir-548t, hsa-mir-548u, hsa-mir-548v, hsa-mir-550a-2, hsa-mir-550a-3, hsa-mir-551b, hsa-mir-553, hsa-mir-555, hsa-mir-5572, hsa-mir-558, hsa-mir-5582, hsa-mir-5585, hsa-mir-5587, hsa-mir-562, hsa-mir-567, hsa-mir-5682, hsa-mir-5687, hsa-mir-5690,
hsa-mir-5697, hsa-mir-5706, hsa-mir-571, hsa-mir-574, hsa-mir-575, hsa-mir-576, hsa-mir-577, hsa-mir-578, hsa-mir-579, hsa-mir-580, hsa-mir-582, hsa-mir-583, hsa-mir-584, hsa-mir-586, hsa-mir-588, hsa-mir-589, hsa-mir-590, hsa-mir-591, hsa-mir-592, hsa-mir-593, hsa-mir-597, hsa-mir-600, hsa-mir-601, hsa-mir-607, hsa-mir-6075,
hsa-mir-6079, hsa-mir-608, hsa-mir-6084, hsa-mir-609, hsa-mir-611, hsa-mir-612, hsa-mir-6124, hsa-mir-6125, hsa-mir-613, hsa-mir-6132, hsa-mir-6133, hsa-mir-614, hsa-mir-616, hsa-mir-6165, hsa-mir-619, hsa-mir-621, hsa-mir-623, hsa-mir-624, hsa-mir-625, hsa-mir-626, hsa-mir-627, hsa-mir-628, hsa-mir-630, hsa-mir-635, hsa-mir-638,
hsa-mir-641, hsa-mir-643, hsa-mir-647, hsa-mir-648, hsa-mir-6506, hsa-mir-6509, hsa-mir-6511a-1, hsa-mir-6511b-1, hsa-mir-6511b-2, hsa-mir-6512, hsa-mir-6513, hsa-mir-6514, hsa-mir-6515, hsa-mir-6516, hsa-mir-652, hsa-mir-657, hsa-mir-659, hsa-mir-664a, hsa-mir-664b, hsa-mir-671, hsa-mir-6717, hsa-mir-6721, hsa-mir-6723, hsa-mir-6728, hsa-mir-6731,
hsa-mir-6732, hsa-mir-6734, hsa-mir-6735, hsa-mir-6736, hsa-mir-6737, hsa-mir-6738, hsa-mir-6739, hsa-mir-6740, hsa-mir-6741, hsa-mir-6742, hsa-mir-6744, hsa-mir-6745, hsa-mir-6746, hsa-mir-6748, hsa-mir-6749, hsa-mir-675, hsa-mir-6750, hsa-mir-6752, hsa-mir-6753, hsa-mir-6754, hsa-mir-6757, hsa-mir-6759, hsa-mir-676, hsa-mir-6762, hsa-mir-6763,
hsa-mir-6766, hsa-mir-6767, hsa-mir-6768, hsa-mir-6769a, hsa-mir-6770-1, hsa-mir-6770-3, hsa-mir-6774, hsa-mir-6776, hsa-mir-6778, hsa-mir-6779, hsa-mir-6780a, hsa-mir-6780b, hsa-mir-6781, hsa-mir-6783, hsa-mir-6784, hsa-mir-6785, hsa-mir-6786, hsa-mir-6789, hsa-mir-6790, hsa-mir-6792, hsa-mir-6793, hsa-mir-6796, hsa-mir-6797, hsa-mir-6798, hsa-mir-6801,
hsa-mir-6802, hsa-mir-6803, hsa-mir-6804, hsa-mir-6806, hsa-mir-6809, hsa-mir-6810, hsa-mir-6812, hsa-mir-6814, hsa-mir-6815, hsa-mir-6816, hsa-mir-6817, hsa-mir-6819, hsa-mir-6821, hsa-mir-6822, hsa-mir-6824, hsa-mir-6825, hsa-mir-6827, hsa-mir-6828, hsa-mir-6829, hsa-mir-6830, hsa-mir-6831, hsa-mir-6835, hsa-mir-6836, hsa-mir-6837, hsa-mir-6838,
hsa-mir-6839, hsa-mir-6840, hsa-mir-6841, hsa-mir-6843, hsa-mir-6844, hsa-mir-6845, hsa-mir-6848, hsa-mir-6849, hsa-mir-6852, hsa-mir-6853, hsa-mir-6854, hsa-mir-6857, hsa-mir-6859-1, hsa-mir-6859-3, hsa-mir-6861, hsa-mir-6862-1, hsa-mir-6862-2, hsa-mir-6866, hsa-mir-6868, hsa-mir-6869, hsa-mir-6870, hsa-mir-6871, hsa-mir-6872, hsa-mir-6875, hsa-mir-6878,
hsa-mir-6879, hsa-mir-6880, hsa-mir-6881, hsa-mir-6882, hsa-mir-6885, hsa-mir-6886, hsa-mir-6887, hsa-mir-6888, hsa-mir-6889, hsa-mir-6890, hsa-mir-6892, hsa-mir-6893, hsa-mir-7-1, hsa-mir-7106, hsa-mir-7107, hsa-mir-7108, hsa-mir-711, hsa-mir-7110, hsa-mir-7111, hsa-mir-7113, hsa-mir-7150, hsa-mir-7152, hsa-mir-7161, hsa-mir-761, hsa-mir-762,
hsa-mir-765, hsa-mir-769, hsa-mir-7703, hsa-mir-7704, hsa-mir-7705, hsa-mir-7844, hsa-mir-7851, hsa-mir-7855, hsa-mir-7973-2, hsa-mir-7974, hsa-mir-7976, hsa-mir-8057, hsa-mir-8072, hsa-mir-8073, hsa-mir-8075, hsa-mir-8081, hsa-mir-8082, hsa-mir-8085, hsa-mir-8086, hsa-mir-873, hsa-mir-876, hsa-mir-877, hsa-mir-887, hsa-mir-922, hsa-mir-92a-1,
hsa-mir-92b, hsa-mir-93, hsa-mir-933, hsa-mir-937, hsa-mir-939, hsa-mir-940, hsa-mir-941-1, hsa-mir-941-2, hsa-mir-941-3, hsa-mir-941-4, hsa-mir-941-5, hsa-mir-942, hsa-mir-95, hsa-mir-96, hsa-mir-99b
